# Malignant neoplasm of testis

Organism: Homo sapiens
Source: DisGeNET, all sources
Class: Neoplastic Process

Score 0.3 or more (7):
KITLG, STK11, DMRT1, ERCC1, ERCC4, BAP1, ATF7IP

Score 0.1 to 0.3 (9):
KIT, CTAG1B, FGFR3, ITGA4, TP53, BCL10, PCDH11X, MAGEC2, CTAG1A

Score below 0.1, mostly text-mined (237):
MAGEA3 MAGEA1 SSX2 LINC00328 ZNF654 ANKRD36B MAGEA4 PCYT1A PRAME SPA17 CCDC54 CERNA3 SPAG9 MAGED4B CTCFL SSX2B MAGED4 AFP AR ESR1 SSX1 SSX4 SYCP1 AKAP3 XAGE1B
XAGE1A AZF1 CDKN1A CYP1A1 DNMT1 GPT HLA-C INSL3 L1CAM POU5F1 SEMG1 XIST PLAC1 PANX1 CTAG2 KLK14 SPMAP2 STK31 SLC12A9 CTDSP1 SCPEP1 SPANXC ACRBP FMR1NB MIR371A
CT45A1 SSX4B POU5F1P3 POU5F1P4 AADAC ACACA ACTB AGRP APEX1 STS ARSL ATM BCL2 OPN1SW BRAF CACNA1F MS4A1 CD63 CD69 CETN1 CHGB CLU CYP3A7 CYP3A5 DNMT3A
DRD1 ATN1 EGF EGFR ERBB2 ERCC2 EWSR1 FEN1 FLI1 MLANA FRZB FSHR ADAM2 GDF1 GJA1 GSTM1 GSTP1 GTF2H1 HDAC1 CFHR2 HLA-A HOXA10 HSPA1A HSPA1B HSPA2
HSP90AA1 ICAM1 IFNG IL2 INHA ITGA5 JUNB KIFC1 LHCGR SMAD4 MAGEA10 MDM2 MECP2 MGMT MIF ATXN3 MLH1 MMP9 MMP14 MRC1 MSH2 MYCN MYO5A NDN NDUFS1
SERPINE1 PLEC PODXL PTPRC RNH1 SHBG FBXW4 PMEL TAF9 TEAD1 TRO TSPY1 TYR UQCRC2 WT1 TFPI2 YARS1 TMEFF1 TNFSF10 DLK1 CCNK HDAC3 PROM1 AKAP4 SQSTM1
CCNA1 MBD2 ARTN SLC16A5 PPIG EIF2AK3 BAG3 KLK4 BMS1 POSTN KHDRBS1 KDM5B PPP1R13L KLK11 RASSF1 SULF1 SMUG1 NUP62 DCAF12 KLK13 CABYR VCX DKK3 HPGDS SLCO1B3
IGHV1-12 CD274 SPANXA1 PDE11A DCTN4 LUZP4 TFDP3 SHC3 KRT20 UGT1A1 LY6K CT55 PIWIL2 LARP6 DDX43 SULF2 NXF2 RNF17 TDRD1 DNAH7 EXOSC5 EXO5 GGCT NANOG TSGA10
ACTL8 NUF2 RHOXF2 CCDC62 SCGB3A1 LEMD1 RXFP2 SPACA3 SLCO6A1 PASD1 TEKT5 TDRD5 DDX53 SPAG17 CT83 TMEM31 CCDC83 MEIOB FAM133A POTED GARIN1A GSTK1 RTL1 CSAG3 MIR142
MIR155 MIR17 MIR199A1 MIR199A2 TSPY3 SPANXB1 SPANXA2 LIN28B-AS1 LOC100288966 TSPY10 PCAT6 CSAG2

UMLS: C0153594
